# PMC4888492 F1

Organism: Homo sapiens
Source: Enrichr library PFOCR Pathways 2023
Set type: genes read from a pathway figure of a published paper
Resource: https://pfocr.wikipathways.org/

Genes (18):
- AKT1 (AKT serine/threonine kinase 1)
- AKT3 (AKT serine/threonine kinase 3)
- BAD (BCL2 associated agonist of cell death)
- CBL (Cbl proto-oncogene)
- FOXO1 (forkhead box O1)
- FYN (FYN proto-oncogene, Src family tyrosine kinase)
- GRB2 (growth factor receptor bound protein 2)
- IGFBP1 (insulin like growth factor binding protein 1)
- IRS1 (insulin receptor substrate 1)
- IRS4 (insulin receptor substrate 4)
- MTOR (mechanistic target of rapamycin kinase)
- PDK1 (pyruvate dehydrogenase kinase 1)
- PDK2 (pyruvate dehydrogenase kinase 2)
- PTEN (phosphatase and tensin homolog)
- RICTOR (RPTOR independent companion of MTOR complex 2)
- RPS6 (ribosomal protein S6)
- TSC1 (TSC complex subunit 1)
- TSC2 (TSC complex subunit 2)

Study: PMC4888492
